# stk25b

Organism: Danio rerio
Source: FishEnrichr library GO Biological Process 2018
Set type: genes annotated to a Gene Ontology biological process

Genes (53):
- tbx20 (T-box transcription factor 20)
- masp1 (MBL associated serine protease 1)
- kat2a (lysine acetyltransferase 2A)
- rbm24a (RNA binding motif protein 24a)
- grk5 (G protein-coupled receptor kinase 5)
- igf1rb (insulin like growth factor 1b receptor)
- vclb (vinculin b)
- nfil3 (nuclear factor, interleukin 3 regulated)
- med12 (mediator complex subunit 12)
- pkp2 (plakophilin 2)
- cdc73 (cell division cycle 73, Paf1/RNA polymerase II complex component, homolog (S. cerevisiae))
- kat2b (lysine acetyltransferase 2B)
- hoxb5b (homeobox B5b)
- csnk1a1 (casein kinase 1, alpha 1)
- tab2 (TGF-beta activated kinase 1 (MAP3K7) binding protein 2)
- mib1 (MIB E3 ubiquitin protein ligase 1)
- get1 (guided entry of tail-anchored proteins factor 1)
- nkx2
- igf1ra (insulin like growth factor 1a receptor)
- meis2b (Meis homeobox 2b)
- zdhhc16a (zDHHC palmitoyltransferase 16a)
- adap2 (ArfGAP with dual PH domains 2)
- tfpi2 (tissue factor pathway inhibitor 2)
- rpa1 (replication protein A1)
- mat2aa (methionine adenosyltransferase 2Aa)
- cdh5 (cadherin 5)
- bmp4 (bone morphogenetic protein 4)
- npas4l (neuronal PAS domain protein 4 like)
- cav1 (caveolin 1)
- pkn2
- fbln1 (fibulin 1)
- ajuba (ajuba LIM protein)
- ift122 (intraflagellar transport 122 homolog (Chlamydomonas))
- helt (helt bHLH transcription factor)
- flncb (filamin C, gamma b (actin binding protein 280))
- grk3 (G protein-coupled receptor kinase 3)
- rit1 (Ras-like without CAAX 1)
- eif3hb (eukaryotic translation initiation factor 3, subunit H, b)
- med10 (mediator complex subunit 10)
- dsc2l (desmocollin 2 like)
- kmt2d (lysine methyltransferase 2D)
- ptpn11a (protein tyrosine phosphatase non-receptor type 11a)
- atoh8 (atonal bHLH transcription factor 8)
- fn1a (fibronectin 1a)
- rbm24b (RNA binding motif protein 24b)
- nipblb (NIPBL cohesin loading factor b)
- med23 (mediator complex subunit 23)
- cul4a (cullin 4A)
- snai1b (snail family zinc finger 1b)
- hopx (HOP homeobox)
- eef1a1a (eukaryotic translation elongation factor 1 alpha 1a)
- tmem65 (transmembrane protein 65)
- nipbla (NIPBL cohesin loading factor a)
